Organism: Mus musculus
Source: Alliance of Genome Resources curated wild-type expression
Aspect: anatomical structure

Genes expressed here (5):
- Otx1 (orthodenticle homeobox 1): (TS20, RNA in situ) PMID:8101484; (TS25, RNA in situ) PMID:8101484
- Ccn2 (cellular communication network factor 2): (TS22, immunohistochemistry) PMID:10595311
- Jag2 (jagged 2): (TS22, RNA in situ) PMID:9315665
- Hoxa3 (homeobox A3): (TS20, RNA in situ) PMID:2904354; (TS20, RNA in situ)
- Gsc (goosecoid homeobox): (TS20, RNA in situ) PMID:8101169

Structure: thyroglossal duct
Identifier: EMAPA:17070
Parent terms: part of thyroid gland
